Relations of Homo sapiens SARNP in curated interaction databases, through Pathway Commons

SARNP interacts with ACAA1 (BioGRID) [PMID 22939629]; ACIN1 (IntAct/BioGRID) [PMID 28514442, 33961781]; ADSS2 (BioGRID) [PMID 24981860]; ALYREF (BioGRID) [PMID 35831314]; ATF1 (BioGRID) [PMID 17196963]; ATG16L1 (BioGRID) [PMID 30196744]; BAP1 (BioGRID) [PMID 35446349]; BRD3 (BioGRID) [PMID 30554943]; BRD4 (BioGRID) [PMID 31239290, 32416067, 35987950]; CAPNS1 (BioGRID) [PMID 24981860]; CCDC9 (IntAct/BioGRID) [PMID 28514442, 33961781]; CDK2 (BioGRID) [PMID 21319273]; CDK5 (IntAct/BioGRID) [PMID 27173435]; CDK7 (BioGRID) [PMID 36042349]; CHD3 (BioGRID) [PMID 28977666]; CHORDC1 (IntAct/BioGRID) [PMID 27173435]; CHTOP (IntAct/BioGRID) [PMID 28514442, 33961781]; CIT (BioGRID) [PMID 31586073]; CNBP (BioGRID) [PMID 35271311]; COPZ1 (IntAct/BioGRID) [PMID 27173435]; CPSF6 (BioGRID) [PMID 35271311]; CPVL (IntAct/BioGRID) [PMID 28514442]; CRIP2 (IntAct/BioGRID) [PMID 28514442, 33961781]; CSNK2B (IntAct/BioGRID) [PMID 21900206]; CSTB (BioGRID) [PMID 22863883].
SARNP interacts with DAPK1 (IntAct/BioGRID) [PMID 29513927]; DDAH2 (BioGRID) [PMID 33961781]; DDX39A (IntAct/BioGRID) [PMID 15338056, 16189514, 17196963, 21516116, 25416956, 30217970 and 1 more]; DDX39B (IntAct/BioGRID/HPRD) [PMID 14667819, 15338056, 32296183, 32989256, 33961781, 35271311 and 3 more]; DIS3 (IntAct/BioGRID) [PMID 27173435]; DNAJC14 (IntAct/BioGRID) [PMID 26186194, 28514442, 33961781]; DOT1L (BioGRID) [PMID 35850772]; DPP7 (BioGRID) [PMID 22863883]; DRG1 (IntAct/BioGRID) [PMID 27173435]; E2F4 (BioGRID) [PMID 35253629]; EIF4A3 (IntAct/BioGRID) [PMID 28514442]; ENOPH1 (BioGRID) [PMID 35831314]; ESR1 (BioGRID) [PMID 20348541]; EWSR1 (BioGRID) [PMID 24999758]; EXOSC8 (BioGRID) [PMID 34133714]; FANCD2 (BioGRID) [PMID 31180492]; FN1 (BioGRID) [PMID 19738201]; FUS (BioGRID) [PMID 17196963]; FYTTD1 (IntAct/BioGRID) [PMID 28514442, 33961781]; GATA4 (BioGRID) [PMID 35182466]; H2BC10 (BioGRID) [PMID 34079125]; H2BC4 (BioGRID) [PMID 34079125]; H2BC6 (BioGRID) [PMID 34079125]; H2BC7 (BioGRID) [PMID 34079125]; H2BC8 (BioGRID) [PMID 34079125].
SARNP interacts with H3C1 (IntAct/BioGRID) [PMID 29568061, 34079125]; H3C10 (IntAct/BioGRID) [PMID 29568061, 34079125]; H3C11 (IntAct/BioGRID) [PMID 29568061, 34079125]; H3C12 (IntAct/BioGRID) [PMID 29568061, 34079125]; H3C2 (IntAct/BioGRID) [PMID 29568061, 34079125]; H3C3 (IntAct/BioGRID) [PMID 29568061, 34079125]; H3C4 (IntAct/BioGRID) [PMID 29568061, 34079125]; H3C6 (IntAct/BioGRID) [PMID 29568061, 34079125]; H3C7 (IntAct/BioGRID) [PMID 29568061, 34079125]; H3C8 (IntAct/BioGRID) [PMID 29568061, 34079125]; HERC2 (BioGRID) [PMID 29511261]; HMMR (IntAct/BioGRID) [PMID 30021884]; HSPD1 (BioGRID) [PMID 22939629]; HTR1A (IntAct/BioGRID) [PMID 30021884]; KBTBD7 (IntAct/BioGRID) [PMID 28514442, 33961781]; LIMK1 (IntAct/BioGRID) [PMID 26496610]; MAGOH (IntAct/BioGRID) [PMID 28514442, 33961781]; MAP1LC3B (BioGRID) [PMID 33545068]; MAPT (IntAct) [PMID 35063084]; MPLKIP (BioGRID) [PMID 22939629]; MPP1 (IntAct/BioGRID) [PMID 26496610]; MRPL14 (BioGRID) [PMID 22939629]; MRPS31 (BioGRID) [PMID 22939629]; MRRF (BioGRID) [PMID 22939629]; MYC (BioGRID) [PMID 35013218].
SARNP interacts with MYCN (BioGRID) [PMID 35013218]; NABP2 (BioGRID) [PMID 22939629]; NCBP3 (IntAct/BioGRID) [PMID 28514442, 32960270, 34079125]; NMI (BioGRID) [PMID 35831314]; NUPR1 (BioGRID) [PMID 32780723]; NXF1 (BioGRID) [PMID 35831314]; PDHA1 (IntAct/BioGRID) [PMID 29128334]; PFKFB2 (IntAct/BioGRID) [PMID 26496610]; PLCG1 (BioGRID) [PMID 22863883]; PNN (IntAct/BioGRID) [PMID 28514442]; POLDIP3 (IntAct/BioGRID) [PMID 28514442]; PPIG (IntAct/BioGRID) [PMID 28514442, 33961781]; PPM1B (BioGRID) [PMID 37506885]; PPP2R2D (IntAct/BioGRID) [PMID 28514442, 33961781]; PRCC (IntAct/BioGRID) [PMID 27173435]; RBM39 (BioGRID) [PMID 28302793]; RBMS1 (BioGRID) [PMID 22939629]; RECQL4 (BioGRID) [PMID 29229926]; RIC8A (BioGRID) [PMID 22863883]; RNPS1 (IntAct/BioGRID) [PMID 28514442, 33961781]; RPS6 (BioGRID) [PMID 34079125]; RTCB (BioGRID) [PMID 35271311]; SBDS (BioGRID) [PMID 22939629]; SCYL2 (IntAct/BioGRID) [PMID 27173435]; SEPTIN7 (IntAct/BioGRID) [PMID 27173435].
SARNP interacts with SH3GLB1 (IntAct/BioGRID) [PMID 27173435]; SIRT6 (BioGRID) [PMID 34244565]; SKIC8 (BioGRID) [PMID 22863883]; SLC26A1 (HPRD) [PMID 15338056]; SMYD1 (IntAct/BioGRID) [PMID 24981860]; SNRPC (BioGRID) [PMID 22939629]; SRCAP (BioGRID) [PMID 22939629]; SRPRB (BioGRID) [PMID 22939629]; SRRM2 (BioGRID) [PMID 22939629]; STK36 (IntAct/BioGRID) [PMID 32707033]; STX7 (BioGRID) [PMID 22939629]; SUB1 (IntAct/BioGRID) [PMID 27173435]; TAGLN (IntAct/BioGRID) [PMID 22939629, 32774160]; TBL2 (BioGRID) [PMID 22939629]; TERF2IP (BioGRID) [PMID 34079125]; THOC1 (IntAct/BioGRID) [PMID 26496610, 28514442, 33961781]; THOC2 (IntAct/BioGRID) [PMID 26496610, 35831314]; THOC3 (BioGRID) [PMID 35831314]; THOC5 (IntAct/BioGRID) [PMID 28514442]; THOC7 (IntAct/BioGRID) [PMID 26496610, 35831314]; THY1 (BioGRID) [PMID 22939629]; TIAL1 (BioGRID) [PMID 22939629]; TIMM44 (BioGRID) [PMID 22939629]; TIPARP (BioGRID) [PMID 35439318]; TNIP2 (BioGRID) [PMID 27609421].
SARNP interacts with TPX2 (BioGRID) [PMID 22939629]; TRIM21 (BioGRID) [PMID 35831314]; TRIM67 (BioGRID) [PMID 36215168]; U2AF1 (IntAct) [PMID 18559666]; U2AF2 (IntAct/BioGRID) [PMID 18559666, 26641092]; UBE2I (BioGRID) [PMID 22939629]; UBE2O (BioGRID) [PMID 36273042]; UBE4B (BioGRID) [PMID 22939629]; UBL4A (BioGRID) [PMID 22939629]; UBR5 (BioGRID) [PMID 31365120]; VDAC3 (BioGRID) [PMID 22939629]; VHL (BioGRID) [PMID 17986458]; WDR45B (IntAct/BioGRID) [PMID 28514442]; WFS1 (IntAct) [PMID 32814053]; XRCC6 (BioGRID) [PMID 30585729]; YARS1 (BioGRID) [PMID 22863883]; YTHDF1 (BioGRID) [PMID 34133714]; ZC3H11A (IntAct/BioGRID) [PMID 22939629, 28514442, 33961781, 35831314]; ZC3H14 (IntAct/BioGRID) [PMID 28514442, 33961781]; ZNF330 (BioGRID) [PMID 34079125]; ZRANB1 (BioGRID) [PMID 35944360].
SARNP is in a complex with ALYREF (IntAct) [PMID 14681455, 33191911]; CHTOP (IntAct) [PMID 14681455, 33191911]; DDX39A (IntAct) [PMID 14681455, 33191911]; DDX39B (IntAct) [PMID 14681455, 33191911]; ERH (IntAct) [PMID 14681455, 33191911]; FYTTD1 (IntAct) [PMID 14681455, 33191911]; LUZP4 (IntAct) [PMID 14681455, 33191911]; NCBP3 (IntAct) [PMID 14681455, 33191911]; POLDIP3 (IntAct) [PMID 14681455, 33191911]; THOC1 (IntAct) [PMID 14681455, 33191911]; THOC2 (IntAct) [PMID 14681455, 33191911]; THOC3 (IntAct) [PMID 14681455, 33191911]; THOC5 (IntAct) [PMID 14681455, 33191911]; THOC6 (IntAct) [PMID 14681455, 33191911]; THOC7 (IntAct) [PMID 14681455, 33191911]; ZC3H11A (IntAct) [PMID 14681455, 33191911].